Phenotype: negative regulation of canonical Wnt signaling pathway
Species: Danio rerio
Database: ZFIN single-gene phenotypes, by affected structure or process
Description: Any process that decreases the rate, frequency, or extent of the Wnt signaling pathway through beta-catenin, the series of molecular signals initiated by binding of a Wnt protein to a frizzled family receptor on the surface of the target cell, followed by propagation of the signal via beta-catenin, and ending with a change in transcription of target genes.
Identifier: GO:0090090
Synonyms: negative regulation of canonical Wnt receptor signaling pathway; negative regulation of canonical Wnt receptor signalling pathway; negative regulation of canonical Wnt-activated signaling pathway; negative regulation of Wnt receptor signaling pathway through beta-catenin
Parent terms: is a negative regulation of Wnt signaling pathway; is a regulation of canonical Wnt signaling pathway
Regulates: negatively regulates canonical Wnt signaling pathway
Aspect: biological process

Genes whose perturbation gives this phenotype (3):
- apc (APC regulator of WNT signaling pathway): (disrupted) apc<zf134/zf134> ZDB-PUB-090429-13
- nanog (nanog homeobox): (decreased occurrence) WT + MO1-nanog ZDB-PUB-200724-27; (decreased occurrence) nanog<ihb97/ihb97> ZDB-PUB-200724-27; (decreased occurrence) nanog<ihb98/ihb98> ZDB-PUB-200724-27
- ptk7a (protein tyrosine kinase 7a): (disrupted) ptk7a<hsc9/hsc9> ZDB-PUB-130410-17
